# HOXB9 (homeobox B9)

Organism: Homo sapiens
Source: TransmiR v3, literature

Activated microRNAs (1):
- hsa-mir-765: Mel-RM;Me1007, ChIP; PMID 29408459
